5-HT 2B receptor (HTR2B)
Therapeutic Target Database, successful target

Gene: HTR2B
Synonyms: Serotonin receptor 2B; 5-hydroxytryptamine receptor 2B; 5-HT2B; 5-HT-2B; 5-HT 2B
Class: GPCR rhodopsin
Function: Functions as a receptor for various ergot alkaloid derivatives and psychoactive substances. Ligand binding causes a conformation change that triggers signaling via guanine nucleotide-binding proteins (G proteins) and modulates the activity of down-stream effectors. Beta-arrestin family members inhibit signaling via G proteins and mediate activation of alternative signaling pathways. Signaling activates a phosphatidylinositol-calcium second messenger system that modulates the activity of phosphatidylinositol 3-kinase and down-stream signaling cascades and promotes the release of Ca(2+) ions from intracellular stores. Plays a role in the regulation of dopamine and 5-hydroxytryptamine release, 5-hydroxytryptamine uptake and in the regulation of extracellular dopamine and 5-hydroxytryptamine levels, and thereby affects neural activity. May play a role in the perception of pain. Plays a role in the regulation of behavior, including impulsive behavior. Required for normal proliferation of embryonic cardiac myocytes and normal heart development. Protects cardiomyocytes against apoptosis. Plays a role in the adaptation of pulmonary arteries to chronic hypoxia. Plays a role in vasoconstriction. Required for normal osteoblast function and proliferation, and for maintaining normal bone density. Required for normal proliferation of the interstitial cells of Cajal in the intestine. G-protein coupled receptor for 5-hydroxytryptamine (serotonin).

Drugs by highest clinical status
Approved: Triflupromazine (antagonist); Minaprine (antagonist); Metergolin (antagonist)
Phase 4: SPN-812
Phase 2: PRX-08066 (antagonist); Vabicaserin (modulator)
Patented: Pyrazole-3-carboxamide derivative 1 (antagonist); Quinoline derivative 2 (antagonist); Pyrimidine derivative 29 (antagonist); Pyrimidine derivative 26 (antagonist); Pyrimidine derivative 23 (antagonist); Pyrimidine derivative 25 (antagonist); Pyrimidine derivative 27 (antagonist); Pyrimidine derivative 28 (antagonist); Pyrimidine derivative 24 (antagonist)
Withdrawn from market: FENDILINE (inhibitor)
Discontinued in Phase 3: Ritanserin (antagonist)
Discontinued in Phase 1: MT-500 (antagonist)
Terminated: SB 206553 (antagonist); Ro-60-0175 (inhibitor); LY53857 (antagonist)
Investigative: ADRENOGLOMERULOTROPIN (inhibitor); RQ-00310941 (antagonist); (-)-norfenfluramine (agonist); norfenfluramine (agonist); (5-methoxy-1H-indol-3-yl)methanamine (inhibitor); (+)-norfenfluramine (agonist); R-1 (antagonist); 6-Fluoromelatonin (inhibitor); ADS-103274 (inhibitor); LY86057 (antagonist); SB 204741 (antagonist); Racemic DOI (inhibitor); [3H]mesulergine (antagonist); dihydroergocryptine (agonist); 3-(2-Dimethylamino-ethyl)-1H-indol-6-ol (inhibitor); SB 242084 (antagonist); VER-3323 (inhibitor); BW723C86 (agonist); (2S)-1-(6-methoxy-1H-indazol-1-yl)propan-2-amine (inhibitor); VER-5593 (inhibitor); 1-((S)-2-aminopropyl)-7-chloro-1H-indazol-6-ol (inhibitor); 1-((S)-2-aminopropyl)-7-fluoro-1H-indazol-6-ol (inhibitor); SB 228357 (antagonist); 3-Dimethylaminomethyl-1H-indol-4-ol (inhibitor); [2-(4-Fluoro-1H-indol-3-yl)-ethyl]-dimethyl-amine (inhibitor); [125I]DOI (agonist); 3-(2-Dimethylamino-propyl)-1H-indol-4-ol (inhibitor); AL-37350A (agonist); 1-Butyl-3-(2-dimethylamino-ethyl)-1H-indol-4-ol (inhibitor); SB 221284 (antagonist); VER-5384 (inhibitor); 1-(2-aminoethyl)-1H-indazol-6-ol (inhibitor); YM-348 (inhibitor); 1-((S)-2-aminopropyl)-7-iodo-1H-indazol-6-ol (inhibitor); SB 215505 (antagonist); VER-2692 (inhibitor); ADS-103253 (inhibitor); Org 12962 (agonist); 1-((S)-2-aminopropyl)-7-methyl-1H-indazol-6-ol (inhibitor); 7,8,9,10-tetrahydro-6H-furo-[2,3-g][3]benzazepine (inhibitor); 3-(2-Dimethylamino-ethyl)-1-methyl-1H-indol-4-ol (inhibitor); 6,7-dichloro-2,3,4,5-tetrahydro-1H-3-benzazepine (inhibitor); 3-Dimethylaminomethyl-1-methyl-1H-indol-4-ol (inhibitor); spiramide (antagonist); EGIS-7625 (antagonist); 3-(3-Dimethylamino-propyl)-1H-indol-4-ol (inhibitor); 7,8,9,10-tetrahydro-6H-furo-[3,2-g][3]benzazepine (inhibitor); 1-((R)-2-aminopropyl)-1H-indazol-6-ol (inhibitor); 3-(2-Pyrrolidin-1-yl-ethyl)-1H-indol-4-ol (inhibitor); [3H]LSD (agonist); 2-(5-Methoxy-1H-indol-3-yl)-1-methyl-ethylamine (inhibitor); norfluoxetine (antagonist); 5-MEO-DMT (inhibitor); [3H]5-HT (agonist); 3-(2-Amino-propyl)-1H-indol-5-ol (inhibitor); [3H]rauwolscine (antagonist); spiroxatrine (antagonist); piribedil (antagonist); SB 216641 (agonist); CHLOROPHENYLPIPERAZINE (inhibitor)
Investigative: METHYLENEDIOXYMETHAMPHETAMINE (agonist); m-chlorophenylpiperazine (agonist); 1-(3-(pentafluorosulfanyl)phenyl)propan-2-amine (inhibitor); 2-methyl-5-HT (agonist); 1-((S)-2-aminopropyl)-1H-indazol-6-ol (inhibitor); alpha-methyl-5-HT (agonist); 1-naphthylpiperazine (antagonist); BRL-15572 (agonist); 5-CT (agonist); TFMPP (agonist); SEROTONIN (inhibitor); A-987306 (inhibitor); (+/-)-nantenine (inhibitor); 4-(4-butylpiperidin-1-yl)-1-o-tolylbutan-1-one (inhibitor)
